# TOP2B (DNA topoisomerase II beta)

Organism: Homo sapiens
Source: GTRD 20.06
Method: at least one ChIP-seq meta-cluster of the factor in the promoter, -1000 to +100 bp from the transcription start site

Bound genes (681):
AAR2, AARS2, AATBC, ABCA17P, ABCA3, ABCC12, ABT1, AC004908.2, AC008438.2, AC010327.5, AC011374.1, AC011815.1, AC074286.1, AC079305.1, AC083801.2, AC093904.1, AC106874.1, AC118553.1, AC124276.1, AC126773.6, AC145285.3, ACAA2, ACACA, ACAT1, ACBD4,
ACBD5, ACP2, ADAP2, ADAT2, ADGRA3, ADHFE1, ADRM1, AGAP3, AGFG1, AGPAT5, AHCYL2, AL031665.2, AL034428.1, AL034548.1, AL139099.1, AL158835.2, AL162171.1, AL162595.2, AL356859.1, AL358933.1, AL360012.1, AL445490.1, AL590867.1, ALDH9A1, ALG3,
ALKBH3, ALOXE3, ANG, AP000769.2, AP002433.1, AP002478.2, API5, AQR, AREG, ARFGAP3, ARHGAP1, ARHGAP40, ARHGEF12, ARHGEF28, ARID5A, ATG16L1, ATG16L2, ATL3, ATXN2L, B4GALT1, B4GAT1, B4GAT1-DT, BACE2, BCKDK, BCRP2,
BECN1, BICD2, BIRC3, BMPR1B, BMS1, BORCS8, BPNT1, BRF2, BRWD1, BX284668.6, C11orf98, C12orf57, C1orf105, C1orf52, C1orf74, C2CD2, C3orf38, C8G, CA13, CALB2, CAMK2D, CARMIL2, CASZ1, CAV2-DT, CCAR2,
CCDC107, CCDC12, CCDC180, CCDC186, CCDC59, CCNG2, CCT3, CD276, CD55, CDC16, CDC45, CDC73, CDCA7, CDHR2, CDKN2D, CEACAM7, CENPBD1P, CENPU, CEP135, CEP290, CGGBP1, CHD1, CHD2, CHP1, CIB4,
CITED2, CITED4, CLDN1, CLDN16, CLUL1, CNOT6, COG2, COMMD2, COPS7B, COX16, COX18, COXFA4L3, CRTAC1, CRYBG1, CSF3, CSKMT, CSTPP1, CT62, CTNNB1, CXXC5, CYB561, CYB5A, CYP2R1, DAD1, DALRD3,
DCAF11, DCAF6, DCP1A, DCXR, DCXR-DT, DDX46, DDX55, DECR1, DENND5A, DENR, DGAT1, DHRS1, DHRS3, DHX34, DHX40, DIAPH1, DIAPH1-AS1, DKK1, DNAH11, DNAH14, DNLZ, DPH1, DPP8, DRAM1, DUSP1,
DYNC2I1, DYRK3, DYRK4, ECE2, ECHDC2, EDAR, EDRF1-DT, EFNA5, EFNB1, EGLN3, EHD1, EHD2, EIF2B3, EIF3B, EIF3F, EIF4E2, EIF5A2, ENSG00000064489, ENSG00000139323, ENSG00000154874, ENSG00000174840, ENSG00000197536, ENSG00000204709, ENSG00000214812, ENSG00000215838,
ENSG00000223508, ENSG00000223768, ENSG00000224467, ENSG00000226965, ENSG00000227702, ENSG00000228274, ENSG00000229498, ENSG00000230157, ENSG00000236352, ENSG00000238221, ENSG00000239602, ENSG00000245322, ENSG00000246250, ENSG00000249216, ENSG00000249599, ENSG00000249898, ENSG00000250222, ENSG00000252139, ENSG00000255085, ENSG00000255432, ENSG00000255568, ENSG00000258924, ENSG00000259054, ENSG00000260249, ENSG00000260498,
ENSG00000261717, ENSG00000263809, ENSG00000265799, ENSG00000267322, ENSG00000267986, ENSG00000268804, ENSG00000268858, ENSG00000269590, ENSG00000270562, ENSG00000271192, ENSG00000272195, ENSG00000272524, ENSG00000272921, ENSG00000274430, ENSG00000275944, ENSG00000276784, ENSG00000279198, ENSG00000279602, EWSR1, EXD1, EXOC4, EXOSC3, EXTL3, FAM111A, FAM133B,
FAM153CP, FAM241B, FBXO34, FBXO34-AS1, FBXW11, FBXW5, FHAD1, FLJ38576, FLVCR1, FLVCR1-DT, FOSB, FOXK2, FOXP1, FRA10AC1, FSAF1, FXN, FXYD3, GADD45A, GANC, GATAD2B, GATB, GCLC, GINS1, GINS3, GNPAT,
GPR157, GPR39, GPR6, GSTO2, GTF2A2, GTF2H4, GUSBP1, GUSBP11, GZF1, H1-4, H2AC6, H2BC18, H2BC5, H2BC8, HAUS8, HCP5, HECTD3, HERC3, HIRA, HLCS, HMG20B, HMGN3, HNRNPC, HSPA7, HSPA8,
HTR5A, IDE, IDH1, IFRD1, IFT22, IGF2BP2-AS1, IGFL4, IKZF4, IL5, ILF2, INHBA, INKA1, INO80B, INO80B-WBP1, INTS1, INTS5, INTS6, INTS6-AS1, ISY1, ISY1-RAB43, ITPRIP, JPX, KANSL2, KANSL3, KATNB1,
KCTD14, KCTD20, KCTD3, KDM3B, KIAA0319L, KLHDC10, KMT5B, KRT8, KRTCAP2, LETMD1, LIMCH1, LINC00620, LINC01600, LINC01775, LINC01962, LINC01990, LINC02026, LINC02168, LINC02273, LINC02593, LINC02615, LINC02739, LOC100131496, LOC101927557, LOC124900275,
LOX, LRP12, LRRC41, LRRC8C, LTBP1, MALAT1, MAN1A1, MAPK14, MAPK8, MCEE, MCL1, MCRIP2, MED30, MED4, METTL16, METTL25, METTL26, MFSD12, MICA, MICAL3, MINCR, MINDY1, MIR100HG, MIR3197, MIR4482,
MIR548AQ, MIR6781, MIS18A, MITD1, MKKS, MLF2, MPHOSPH10, MPLKIP, MRNIP, MRPL13, MRPL30, MRPL40, MRPL44, MRPS31, MT1E, MTBP, MTERF1, MTERF2, MTO1, MTTP, MYO9B, NABP1, NAE1, NAPEPLD, NAV2,
NAXE, NCDN, NDUFAF3, NDUFC2, NDUFC2-KCTD14, NDUFS7, NFE2L2, NKAPD1, NME1, NME1-NME2, NME6, NOB1, NOC3L, NOL9, NOP9, NR1H3, NR2F1-AS1, NRL, NSL1, NXN, OLA1, PALM, PAN2, PARP2, PARP6,
PCDH1, PCIF1, PCLAF, PDE6D, PDE7B-AS1, PDE8A, PDIA6, PDIK1L, PEX3, PGBD2, PHLDB1, PIGC, PIGL, PIH1D2, PIKFYVE, PIN1, PIP4P1, PIP5KL1, PISD, POC1B-GALNT4, POLG, POLG-DT, POLK, POLR1B, POLR2C,
POLR3G, POP1, POR, PPA2, PPIL4, PPOX, PPP2CB, PRCD, PRKG1-AS1, PRMT5, PRMT5-DT, PRUNE1, PSMB7, PSMD1, PSMD6, PSME3, PSMF1, PSMG2, PSORS1C1, PSPC1, PTK2, PTK2B, PTPN21, PVT1, PXT1,
PYCR3, PYURF, RAB11A, RAB37, RAD50, RAD9B, RAF1, RBBP5, RBIS, RBM17, RBM39, RBM45, RBPJL, RC3H2, RCC1, REG4, RFC1, RFK, RFXANK, RHBDD2, RHBDD3, RINT1, RN7SL521P, RNA5SP60, RNASE4,
RNF114, RNF130, RNF167, RNF216, RNF4, RNU11, RNU2-37P, RNVU1-15, RNVU1-27, RPL26, RPL26L1, RPL26L1-AS1, RPL35AP17, RPL36, RPN1, RPPH1, RPRD2, RPS11, RPS13, RPS26P46, RRP1B, RSL1D1, RUVBL1-AS1, RWDD1, SACK1G,
SAR1B, SBF2, SCAMP1, SCARNA17, SDCBP2, SEC11A, SEC22B, SEC23A, SEC24A, SERGEF, SETD6, SH2D6, SKAP2, SLC1A5, SLC22A5, SLC25A11, SLC35A3, SLC37A2, SLC44A1, SLC60A2, SLC60A2-DT, SLC68A1, SLC7A7, SLC9A1, SLFN13,
SLX4IP, SMAD2, SNAP25-AS1, SNHG3, SNORA57, SNRNP200, SNRPB2, SNRPC, SNTG1, SPART, SPDL1, SPHK1, SPRY4, STEAP1, STK10, STK17A, STPG1, STX16, STX16-NPEPL1, STX18, STX18-AS1, SUGCT, SURF6, SYT7, SYT8,
SYTL1, TACO1, TADA2A, TAF3, TAGLN3, TANK, TAOK3, TAS1R1, TATDN3, TBC1D14, TBC1D19, TEFM, TENT2, TERF2, TEX48, TFEB, THSD4, TIGD1, TIGD6, TJP3, TLL2, TMC6, TMCC2, TMEM101, TMEM170A,
TMEM222, TMEM63A, TMEM87A, TMTC3, TNFRSF1A, TNFRSF6B, TNPO3, TNRC6C-AS1, TNS4, TOMM22, TOP3B, TP53, TPD52L2, TPI1P2, TPM1, TRABD, TRIB1, TRIM46, TRIP4, TRMT10A, TSACC, TSLIG3B, TTC39A, TTLL11-IT1, TUBB3,
TWIST1, TXNDC15, UBB, UFD1, UPF1, UQCC6, UQCRH, UROD, USP30, USP40, VARS2, VEPH1, VMA12, VPS29, VPS51, VPS72, VRK3, VTRNA1-1, VTRNA1-2, WDR11, WDR11-DT, WDR70, WDR74, WDR83, WDR83OS,
WRAP53, YJU2, YJU2B, YPEL3, Y_RNA, Z95114.4, ZBTB16, ZBTB34, ZCCHC10P1, ZCCHC4, ZER1, ZFP36L2, ZMYND8, ZNF165, ZNF205, ZNF213-AS1, ZNF232, ZNF232-AS1, ZNF271P, ZNF391, ZNF398, ZNF408, ZNF425, ZNF473, ZNF554,
ZNF596, ZNF77, ZNF839, ZSCAN16-AS1, ZSCAN30, ZYX
